# Histidine kinase-like ATPase, C-terminal domain

Organism: Homo sapiens
Source: Harmonizome dataset InterPro Predicted Protein Domain Annotations
Set type: protein domain
Association: protein-protein domain associations by sequence similarity to domain signatures
Measurement: association by computational motif search

Genes (21):
- SMCHD1 (structural maintenance of chromosomes flexible hinge domain containing 1)
- PDK4 (pyruvate dehydrogenase kinase 4)
- MORC2 (MORC family CW-type zinc finger 2)
- HSP90AB1 (heat shock protein 90 alpha family class B member 1)
- PMS1 (PMS1 homolog 1, mismatch repair system component)
- MLH1 (mutL homolog 1)
- MORC3 (MORC family CW-type zinc finger 3)
- PMS2 (PMS1 homolog 2, mismatch repair system component)
- MORC4 (MORC family CW-type zinc finger 4)
- TOP2B (DNA topoisomerase II beta)
- PDK2 (pyruvate dehydrogenase kinase 2)
- MLH3 (mutL homolog 3)
- TRAP1 (TNF receptor associated protein 1)
- SACS (sacsin molecular chaperone)
- HSP90AA1 (heat shock protein 90 alpha family class A member 1)
- BCKDK (branched chain keto acid dehydrogenase kinase)
- PDK1 (pyruvate dehydrogenase kinase 1)
- HSP90B1 (heat shock protein 90 beta family member 1)
- PDK3 (pyruvate dehydrogenase kinase 3)
- MORC1 (MORC family CW-type zinc finger 1)
- TOP2A (DNA topoisomerase II alpha)

Link: https://www.ebi.ac.uk/interpro/entry/IPR003594
